# GRHL2 (grainyhead like transcription factor 2) (part 1 of 4)

Organism: Homo sapiens
Source: UniBind robust binding sites
Method: ChIP-seq peaks with a well-placed motif match, within 1000 bases of a transcription start site; from most of the collection's experiments

Genes with a site, most supported first (12221):
RNF223 RERE ENSG00000289914 CTNNBIP1 RNU5E-1 RNU5E-4P AL021155.5 DDI2 ARHGEF19 NBPF1 KLHDC7A PNRC2 RCAN3 CRYBG2 ARID1A SLC9A1 EYA3 PHACTR4 ENSG00000231468 GMEB1 EPB41 BSDC1 NHSL3 ENSG00000278966 GJB3
STK40 Y_RNA GPBP1L1 EFCAB14 BEND5 CDKN2C FAF1 TXNDC12 BTF3L4 NFIA PATJ ENSG00000271200 PDE4B DEPDC1-AS1 RPF1 SYDE2 ZNHIT6 ENSG00000267561 ABCD3 AC118469.2 SLC44A3-AS1 FRRS1 RNU6-151P KRT18P57 HIPK1
HIPK1-AS1 PHGDH POLR3GL ANKRD34A ACP6 ANP32E ANXA9 BNIPL CDC42SE1 LYSMD1 ENSG00000163156 TUFT1 AL365436.2 AL589765.4 IVL CHTOP ENSG00000271853 AL162258.2 SLC39A1 AL358472.4 ATP8B2 ENSG00000289103 ADAM15 RIT1 RAB25
SEMA4A TMEM79 RHBG AL590666.3 MRPL24 CFAP45 MIR4259 ENSG00000287040 IGSF9 PEA15 TSTD1 ENSG00000270149 ENSG00000228917 NECTIN4 PPOX ENSG00000290115 SLC19A2 Z99572.1 PRDX6-AS1 RC3H1 RC3H1-DT ENSG00000227181 RGL1 BRINP3 BRINP3-DT
ENSG00000237861 LAD1 AC119427.1 ENSG00000223396 ELF3 ENSG00000234678 AL691482.3 ACTG1P25 ENSG00000291234 ENSG00000236035 IKBKE C1orf116 CD46 C1orf74 SERTAD4 LINC00467 ENSG00000287033 SLC30A1 DTL INTS7 PACC1 ATF3 NSL1 TATDN3 DUSP10
LINC01354 ENSG00000288760 LINC01132 RPL23AP23 DRC8 ENSG00000235021 ZNF695 ZNF669 ZNF692 DDX20P1 ARL5B PLXDC2 LOC124902388 NEBL PDSS1 SELENOOLP ENSG00000279212 MASTL YME1L1 LINC02652 ARHGAP12 EPC1 EPC1-AS1 ENSG00000233825 ITGB1
ITGB1-DT RNU6-1167P HNRNPF MSMB AL138760.1 HK1 ENSG00000235645 TYSND1 ADK SFTPA2 TMEM254 ENSG00000230091 PTEN ANKRD22 KIF20B AL157400.3 TNKS2 TNKS2-DT AL157396.1 CC2D2B ENTPD1-AS1 BLNK DNMBP OGA KCNIP2-AS1
CCDC186 MIR2110 TRUB1 PSTK LOC124902559 PKP3 SIGIRR PPFIBP2 LOC101928008 LOC124902629 ENSG00000289919 ENSG00000254957 LIN7C BDNF-AS ELF5 EHF PEX16 LOC100129607 CNOT12 SYT7 CHRM1-AS1 MARK2 MACROD1 FKBP2 LOC114841035
PRDX5 TRMT112 MRPL49 FAU SLC25A45 ZDHHC24 ACTN3 SPTBN2 TOP6BL NUDT8 ALDH3B2 STARD10 C2CD3 PPME1 EMSY RAB30 DLG2 ENSG00000279056 CHORDC1 ENSG00000280367 AP000942.2 LOC102723838 DYNC2H1 SLC35F2 POGLUT3
EXPH5 C11orf52 TMPRSS13 TMPRSS4 MPZL2 ENSG00000280032 ARHGAP32 ST14 PLEKHG6 LTBR LPCAT3 ENSG00000235868 RPS20P28 A2ML1 LOC105369728 ENSG00000291107 CLEC2A ETV6 MGP ERP27 EPS8 PIK3C2G ENSG00000250166 INTS13 FGFR1OP2
STK38L ENSG00000288971 ERGIC2 ALG10B ENSG00000273015 ARID2 ENSG00000289229 AC008083.3 PFKM AC011603.3 AQP5-AS1 LIMA1 TMT1A ENSG00000289695 KRT8 SLC61A1 PYM1 ERBB3 PA2G4 RPL41 PAN2 MON2 TBK1 AC135279.4 LINC02408
MYRFL ENSG00000258077 AC091214.1 TMTC2 LRRIQ1 TSPAN19 RLIG1 ATP2B1 AC009522.1 ENSG00000258290 ENSG00000245904 EEA1 MIR5700 SNRPF SNRPF-DT RNU6-101P HSP90B1 TTC41P MIR3652 TCP11L2 MTERF2 AC078929.1 PHETA1 LINC02356 ENSG00000258244
WSB2 DYNLL1 SRSF9 B3GNT4 ENSG00000280138 SBNO1 SBNO1-AS1 MIR8072 ENSG00000280311 LINC02343 SUGT1P3 ENSG00000229473 WBP4 CAB39L EBPL WDFY2 DHRS12 ENSG00000231856 ENSG00000279754 ENSG00000234267 LIG4 ABHD13 GRTP1 PIP4P1 PNP
CHD8 TRAJ39 TRAJ38 ABHD4 AC243965.2 ACIN1 EFS EMC9 GMPR2 NEDD8 NEDD8-MDP1 TGM1 NFATC4 NFKBIA BRMS1L AL162311.3 ENSG00000258690 FOXA1 RPL36AL MGAT2 ENSG00000214900 L2HGDH DMAC2L MAP4K5 ATL1
STYX GMFB DAAM1 PRKCH WDR89 SIPA1L1-AS1 DCAF4 MIDEAS NPC2 ISCA2 BATF STON2 PTPN21 GOLGA5 MIR345 PPP2R5C ENSG00000259088 WDR20 AL132712.1 MIR203A MIR203B IGHV4-80 FMN1 BMF ENSG00000279537
CHST14 AC020661.4 EXD1 CHP1 PLA2G4B EHD4 PLA2G4E-AS1 PLA2G4F SLC28A2-AS1 AC051619.11 SLC30A4 ENSG00000179362 RPL32P30 AC007950.2 RNU5B-1 SNAPC5 MIR4512 AAGAB IQCH AC027237.4 THSD4 MYO9A-AS1 PKM CSK MIR4513
ULK3 ENSG00000259562 CTSH RASGRF1 ABHD17C ENSG00000291212 KLHL25 MIR548AP MIR9-3HG MESP1 ENSG00000259441 FURIN FAM174B AC106028.2 AC106028.4 ENSG00000289200 METTL26 ENSG00000278987 NUBP2 SPSB3 PRSS27 LOC100128770 LOC105371062 AC027277.2 MIR365A
IQCK LYRM1 DNAH3 ABCA15P ENSG00000283421 RABEP2 ENSG00000260899 TMEM265 AC009088.3 DNAJA2 DNAJA2-DT PHKB ITFG1 MPHOSPH10P1 ENSG00000261804 AKTIP ADGRG1 THAP11 MIR6773 NQO1 NQO1-DT LOC102723786 CMTR2 ENSG00000279591 CFDP1
AC009163.7 MEAK7 ENSG00000260443 ENSG00000200084 RAP1GAP2-AS1 CHRNE ZNF232 ZNF232-AS1 NUP88 RPAIN LOC105371509 DLG4 ACADVL KCTD11 NLGN2 TMEM256 ENSG00000262481 KDM6B CHD3 RNF222 MYH10 GLP2R ELAC2 AC005863.1 ENSG00000251537
AC005324.5 ENSG00000225442 AC055811.1 DRG2 SHMT1 LOC124903956 SNORD4B SNORD42A AC010761.4 CPD AC004223.4 SLFN11 ORMDL3 ENSG00000278954 JUP DCAKD PLCD3 ACBD4 TBKBP1 PRR15L AC091180.5 AC027801.1 EPN3 DGKE RNU7-134P
CUEDC1 AC015813.4 CYB561 STRADA SMARCD2 ERN1 ENSG00000289957 CEP112 AC006947.1 ENSG00000279361 ENSG00000267472 MIR635 ABCA5 ENSG00000227036 NUP85 SMIM5 EVPL SRP68 EXOC7 AC021683.5 TMC6 LINC01978 CARD14 NPTX1 ENSG00000290024
AC129510.1 THOC1 ENSG00000263884 MYL12B MYL12-AS1 TGIF1 NDUFV2-AS1 RALBP1 TRAPPC8 AC009831.1 ENSG00000280365 FECH ATP8B1 CDH7 AC009704.3 PLPP2 BSG ENSG00000267751 DAZAP1 REEP6 ADAT3 SCAMP4 AC016586.1 STAP2 AC104521.1
DPP9 RFX2 ACER1 GPR108 TRIP10 ZNF266 ENSG00000287275 ZNF562 SLC44A2 ENSG00000267174 CCDC159 ZNF823 ZNF440 ZNF700 ENSG00000267179 ZNF433-AS1 ZNF433 ZNF20 ZNF44 ZNF563 MIR5684 ENSG00000267598 DNAJB1 PGLYRP2 NR2F6
ZNF682 ZNF730 AC074135.1 RPSA2 ZNF567 ENSG00000225975 ZNF790 ZNF345 ENSG00000291239 ZNF420 AC010632.1 ECH1 PAF1 MED29 MIR4530 EID2 ZNF780A AC005614.1 ENSG00000269749 ENSG00000213904 CEACAM19 AC092306.1 NKPD1 PPP1R13L AP2S1
RN7SL322P SULT2B1 FUT1 TRPM4 VSIG10L ZNF28 ZNF468 ENSG00000270347 ZNF274 RNF225 ENSG00000225642 GRHL1 LOC105373422 PUM2 ATAD2B UBXN2A CENPO PTRHD1 ENSG00000286707 GTF3C2 GTF3C2-AS2 FOSL2-AS1 EHD3 ENSG00000119812 AC016995.1
ENSG00000228481 VRK2 AC068193.1 LINC02579 PPP3R1 PPP3R1-AS1 MCEE MPHOSPH10 MTHFD2 MRPL53 TACR1-AS1 ENSG00000200890 RNU2-63P LOC105374852 ANKRD36BP2 PROM2 ANKRD33BP1 LINC03052 ENSG00000291126 ASTL UNC50 COA5 AC018690.1 PDCL3 MALL
ENSG00000236307 IL36RN IL1RN AC104653.2 KIF5C ENSG00000228236 KRT18P46 SLC4A10 RPL5P7 NFE2L2 AC079305.1 GULP1 COQ10B HSPD1 MOB4 FZD7 IDH1 IKZF2 LOC93463 RAB17 RAB17-DT ENSG00000219159 PCNA FERMT1 PLCB4
SPTLC3 KIF16B OVOL2 NXT1 GZF1 ID1 ENSG00000289875 TRPC4AP GDF5 CEP250 MIR1289-1 RNU6-937P EPB41L1 DLGAP4 RPN2 AL021578.1 EYA2 CEBPB-AS1 PELATON AURKA CSTF1 TFAP2C FAM217B PPP1R3D RBBP8NL
LOC105372710 PPDPF ENSG00000268858 SAMD10 HSPA13 ASMER1 MIR99AHG C21orf91 ADAMTS1 CLDN8 ENSG00000237138 URB1 ENSG00000256073 EVA1C CBR3-AS1 FAM3B ENSG00000289322 ADARB1 SSR4P1 COL18A1 C21orf58 PCNT ENSG00000231004 LINC01634 PEX26
AC016027.1 ENSG00000288683 COMT MIR4761 PPM1F LOC100533679 XBP1 Z93930.2 NIPSNAP1 ENSG00000248751 LIMK2 PIK3IP1 ENSG00000228839 PISD MYH9 H1-0 SUN2 LOC124905119 L3MBTL2 PIM3 ENSG00000227110 THUMPD3-AS1 SETD5 RPUSD3 GHRLOS
RAF1 ENSG00000290072 TMEM40 IQSEC1 ENSG00000213871 SLC4A7 CMTM6 UBP1 ZNF35 CCDC12 TREX1 QARS1 MON1A AC096920.1 ABHD14B ABHD14A-ACY1 ABHD14A ENSG00000272762 ENSG00000280003 IL17RD ENSG00000174840 AC092418.2 MAGI1-IT1 SLC25A26 FRMD4B
CGGBP1 ZNF654 STX19 RIOX2 DCBLD2 NFKBIZ CBLB ENSG00000288848 GRAMD1C ZBTB20 AC026341.1 ENSG00000288896 ZXDC H1-10 ENSG00000206417 ATP2C1 ACP3 SRPRB MSL2 PLS1 AC108751.4 RNF13 ENSG00000241143 ENSG00000244541 ENSG00000289885
RAP2B AC117394.2 TIPARP LINC00886 RNA5SP146 AC092944.1 IQCJ-SCHIP1 AC092943.2 RPL22L1 NCEH1 AC108667.2 NAALADL2 MFN1 MCCC1 ENSG00000272721 EIF2B5 ALG3 EEF1AKMT4 EEF1AKMT4-ECE2 EIF4G1 POLR2H VPS8 DNAJB11 TBCCD1 AC112907.3
SNORD2 RFC4 ADIPOQ LPP GMNC LINC02028 ENSG00000224614 LINC00885 ENSG00000289219 DLG1 PCGF3-AS1 ADD1 AL121750.1 PPP2R2C ENSG00000245468 CLNK RBPJ PGM2 ENSG00000205794 RBM47 LIMCH1 AC108050.1 ENSG00000283156 ENSG00000290817 SRP72
ENSG00000289393 TMPRSS11F NAAA HIGD1AP13 RASGEF1B ENOPH1 HNRNPDL SEC31A THAP9 THAP9-AS1 LIN54 CDS1 C4orf36 AC004053.1 TBCK AIMP1 GAR1 GAR1-DT AP1AR ENSG00000260526 TRAM1L1 USP53 ENSG00000178636 ARLN PGRMC2
SCLT1 C4orf33 SCOC ENSG00000196951 ARHGAP10 MIR4799 GUCY1A1 GASK1B-AS1 CLCN3 HMGB2 ENSG00000288728 ACSL1 NDUFS6 MRPL36 IRX4 ENSG00000249116 SKP2 LMBRD2 PDE4D PART1 ENSG00000273701 ENSG00000275634 ELOVL7 IPO11 RGS7BP
AC093523.1 HMGCR AC008897.2 LOC124901013 CETN3 CETN3-AS1 ARRDC3 ENSG00000249947 REEP5 GRAMD2B MARCHF3 AFF4 AFF4-DT CATSPER3 CDC25C SNORD63 SNORA74D ENSG00000249215 CYSTM1 LINC01844 SH3TC2 SH3TC2-DT GRPEL2 ENSG00000285736 ENSG00000254333
ATOX1 LARP1 GRK6 TRIM41 MIR4638 RACK1 SNORD95 AL138831.2 ENSG00000288904 SLC35B3 ENSG00000285219 TFAP2A ENSG00000234261 RNF144B AL022726.1 BOLA2P3 TDP2 ACOT13 TRIM38 DEF6 PPARD TEAD3 NFYA MRPS10 PLA2G7
CRISP3 DST RIMS1 CDC50A TMEM30A-DT TTK ME1 MICAL1 TRAF3IP2 AL050331.2 PKIB TPD52L1 ENSG00000216519 PERP HEBP2 ENSG00000215878 NHSL1 HIVEP2 ENSG00000232618 ENSG00000229017 STXBP5-AS1 STXBP5 LATS1 LOC645967 ARID1B
SRP72P2 MPC1 ENSG00000261420 ENSG00000289838 PDCD2 RNF216P1 RNF216 MIOS ENSG00000272894 ENSG00000196295 NT5C3A LINC03013 SEPTIN7 SEPTIN7-DT ANLN MATCAP2 RNU7-35P CCT6P1 LINC03006 CCT6A2P HSPB1 SEMA3C AC002064.2 AC002458.1 AKAP9
TAC1 PPP1R35 PPP1R35-AS1 AC092849.2 UFSP1 NAMPT NAMPT-AS1 DOCK4 IFRD1 GPR37 LINC03012 IMPDH1 MKLN1 CREB3L2-AS1 ENSG00000279223 EPHA1 RNU6ATAC40P REPIN1-AS1 RNF32 TDH-AS1 ASAH1 ENSG00000245281 BNIP3L ELP3 ZNF395
WRN PURG TTI2 SNORD13 DNAJC5B RRS1 RRS1-DT ENSG00000285655 CHMP4C ENSG00000261437 VPS13B VPS13B-DT YWHAZ SLEAR OXR1 ENSG00000253582 AC087620.1 LINC00536 ENSG00000245330 AC068228.3 LRATD2 ENSG00000253438 ENSG00000254275 AC131568.1 ENSG00000289741
PTK2 PSCA SLURP1 HSF1 KIFC2 RCL1 CD274 SAXO1 RRAGA DCAF10 PIP5K1B ABHD17B C9orf85 TMC1 NMRK1 OSTF1 VPS13A VPS13A-AS1 TLE1-DT RASEF AL499602.1 TUT7 ENSG00000290644 NR4A3 STX17
ENSG00000255145 C9orf152 RGS3 RABGAP1 ENSG00000286718 LRSAM1 RPL12 ZER1 LINC01503 TOR1A ENSG00000288956 UCK1 MRPS2 PIERCE1 SAPCD2 SSNA1 ANAPC2 RNF229 RNF224 ARSD PIGA TAB3 SYTL5 GLOD5 CCDC120
KDM5C DLG3 GJB1 TCEAL4 NXT2 LAMP2 CUL4B MCTS1 AIFM1 AL139234.1 MTMR1 INTS11 CPTP ATAD3A RNF207 ENSG00000226944 DNAJC11 KIF1B ENSG00000291077 LOC124903871 NBPF3 ENSG00000283234 IL22RA1 TAF12 AL360012.1
RNU11 TMEM54 SF3A3 MACF1 CITED4 AC119677.1 GUCA2A CCDC30 ATP6V0B ENSG00000285649 ERI3 TMEM53 ARMH1 MAST2 CYP4B1 EPS15 EPS15-AS1 OMA1 AL035411.3 TACSTD2 LOC101926907 ENSG00000237227 PGM1 LINC01555 LMO4
KYAT3 RBMXL1 LRRC8B AL596214.1 BCAR3 SLC44A3 RN7SKP285 SLC25A24 AL359258.2 ENSG00000280186 ELAPOR1 CFAP276 CYB561D1 TENT5C HJV RNVU1-6 AC239799.2 CHD1L BOLA1 H2AC21 MTMR11 ENSG00000203804 ENSG00000289457 RN7SL600P TCHHL1
S100A9 S100A4 S100A2 S100A16 ILF2 LOC101928059 TRIM46 KRTCAP2 RUSC1 RUSC1-AS1 GON4L SYT11 KHDC4 TSACC CCT3 MIR9-1HG DUSP23 DEDD NUF2 RGS5 LOC127814295 ENSG00000224896 KIAA0040 ENSG00000235060 ENSG00000230124
DHX9 ENSG00000287808 ARPC5 EDEM3 IVNS1ABP ENSG00000273004 INAVA TMEM9 PKP1 ENSG00000286600 RNU6-89P ADIPOR1 ENSG00000226330 LEMD1 MIR135B NUCKS1 YOD1 PFKFB2 CD55 ENSG00000203709 ENSG00000289071 MIR205HG BROX AIDA LOC124900425
WDR26 CNIH3 CNIH3-AS2 AL591895.1 ENSG00000270598 JMJD4 SNAP47 C1orf35 RNA5SP18 TBCE LOC124904559 AL451007.2 C1orf202 GATA3 ENSG00000289585 MINDY3 HACD1 PRTFDC1 AL512598.1 APBB1IP ACBD5 ENSG00000285712 PRKG1 CISD1 UBE2D1
ANK3 AL592430.2 ARID5B ZNF365 LOC283045 DDX21 SLC29A3 MIR4676 SYNPO2L-AS1 ZSWIM8 COMTD1 ENSG00000272692 AC010997.5 AL844892.2 ADIRF LIPK ACTA2-AS1 CPEB3 HHEX CCNJ FRAT1 ANKRD2 GOLGA7B GOLGA7B-DT PYROXD2
GOT1 GOT1-DT ENTPD7 AL133353.1 CALHM2 ENSG00000234699 SH3PXD2A-AS1 MXI1 MIR6715A MIR6715B RPS15AP30 ENSG00000273904 INPP5F LINC02641 INSYN2A ENSG00000224758 DEAF1 EPS8L2 ENSG00000276015 AC127526.5 TRIM6 TRIM6-TRIM34 RNF141 IRAG1-AS1 GALNT18
BMAL1 ENSG00000290083 BTBD10 AC021269.3 UEVLD MUC15 CCDC34 ARL14EP ARL14EP-DT SLC35C1 PHF21A PACSIN3 MTCH2 LPXN AP000640.1 ZP1 AHNAK AP001363.2 B3GAT3 AP001160.3 SLC3A2 GPR137 CAPN1 MALAT1 AP5B1
OVOL1 OVOL1-AS1 SYT12 CLCF1 ENSG00000256514 AP003419.3 PPP6R3 ENSG00000255606 MIR3165 AP002761.2 P2RY2 LOC124902709 P2RY6 RAB6A AP002770.1 PAAF1 GDPD5 UVRAG ENSG00000255507 TSKU TSKU-AS1 ACER3 SYTL2 CCDC83 ENSG00000279742
VSTM5 PGR ENSG00000282728 DCUN1D5 MSANTD4 RAB39A ZC3H12C DLAT PAFAH1B2 ENSG00000254678 UPK2 RPS25 TRAPPC4 ENSG00000283704 SLC37A4 USP2-AS1 USP2 POU2F3 SC5D CRTAM SNORD14E SNORD14C SNORD14D EI24 ST3GAL4
FKBP4 ENSG00000256030 ITFG2-AS1 ITFG2 ENSG00000258325 CRACR2A ENSG00000283138 TIGAR ENSG00000272921 ANO2 CD9 SCNN1A LPAR5 MLF2 PTMS LRRC23 CLSTN3 AC018653.3 LOC100420983 ENSG00000256904 MANSC1 CREBL2 CDKN1B GPRC5A DERA
PKP2 PUS7L IRAK4 RPAP3 ENSG00000257433 ZNF641 AC090115.1 CACNB3 ENSG00000258104 SMARCD1 TMPRSS12 RN7SL519P SLC11A2 DAZAP2 KRT80 KRT7-AS RARG HOXC13 HOXC13-AS RDH5 CD63 BAZ2A LOC390332 AGAP2 CDK4
METTL1 EEF1AKMT3 ENSG00000257921 MIRLET7IHG XPOT RASSF3 MDM2 TMTC3 CEP290 DUSP6 AC010201.3 AC090016.1 METAP2 ELK3 TMPO TMPO-AS1 WASHC3 NUP37 PARPBP NT5DC3 ENSG00000257327 UQCC6 ENSG00000289557 ALDH1L2 WASHC4
APPL2 AC078874.1 POLR3B CORO1C ANAPC7 SH2B3 NAA25 RASAL1 MAP1LC3B2 AC125603.1 TAOK3 SIRT4 RNF10 LOC128071547 P2RX7 BCL7A AC069503.1 HIP1R AC145423.3 ANKLE2 MIPEPP3 LOC101928764 ZDHHC20 LSP1P1 ENSG00000276958
MTIF3 ENSG00000289827 ELF1 NUFIP1 GPALPP1 ITM2B PHF11 ENSG00000176124 DLEU2 AL137060.3 NEK5 LOC101929657 CKAP2 CKAP2-DT ENSG00000290856 SPRY2 UBAC2 UBAC2-AS1 MIR623 PRECSIT TUBGCP3 UPF3A EGILA SLC39A2 LOC101929718
ENSG00000211808 MRPL52 NGDN RNF31 PSME2 ENSG00000259529 KHNYN RNU6-7 AL161665.2 PSMA6 RPS29 LRR1 ERO1A ATG14 RTN1 SIX4 MNAT1 SYNE2 PLEKHG3 MIR4708 ACTN1 NDUFB8P1 PTGR2 ENSG00000258653 ZNF410
EIF2B2 TGFB3 GTF2A1 GTF2A1-AS1 TRIP11 BDKRB1 LINC02323 ZBTB42 CRIP2 AC104002.2 CCDC9B TYRO3 ENSG00000235390 TRPM7 LOC128092252 ATOSA ENSG00000287500 RSL24D1 GCOM1 MYZAP AC018904.2 ZWILCH RPL4 SMAD3-AS1 C15orf61
IQCH-AS1 CLN6 CORO2B EWSAT1 ENSG00000245750 CD276 LOXL1-AS1 STRA6 ENSG00000277718 CYP1A1 FBXO22 DNAJA4 RASGRF1-AS1 ENSG00000277782 BTBD1 MIR4515 SEC11A SEMA4B AC015712.7 ATP6V0C ENSG00000259784 PRSS22 AC003965.2 LOC101929566 BICDL2
LOC124903629 AC025283.2 DNASE1 C16orf96 UBN1 GLYR1 ATF7IP2 BCAR4 EEF2K GDPD3 CTF1 ORAI3 ENSG00000261487 ZNF267 RBL2 ENSG00000245694 AC009102.2 AC092118.2 KIFC3 LOC388282 SETD6 ENSG00000289004 CMTM4 TRADD FBXL8
ATP6V0D1 ATP6V0D1-DT PDXDC2P ENSG00000290709 PDXDC2P-NPIPB14P MTSS2 BCAR1 ADAT1 ENSG00000279378 OSGIN1 HSDL1 DNAAF1 KIAA0513 ENSG00000289551 LINC02188 ZNF778 ZNF778-DT RNU6-430P URAHP ENSG00000262708 TRPV3 CTNS SHPK ENSG00000262304 GGT6
DERL2 MIS12 PLSCR3 ZBTB4 ENSG00000181222 WRAP53 CNTROB TRAPPC1 ALOXE3 LINC00324 AC135178.6 AC118755.1 ENSG00000239203 EVPLL USP22 LINC03146 TRAF4 AC010761.2 MYO18A ERBB2 PGAP3 EIF1 P3H4 CNP STAT3
PSMC3IP AC067852.5 VAT1 LINC00910 ENSG00000288909 G6PC3 ENSG00000288877 SPATA32 ENSG00000267278 NFE2L1 NFE2L1-DT B4GALNT2 AC006487.2 DLX3 ACSF2 TOM1L1 NOG RNF43 ENSG00000285897 YPEL2 INTS2 AC018628.2 MARCHF10 ENSG00000265262 SNORD104
SNHG25 SNORA50C ENSG00000281311 ENSG00000266155 ENSG00000272346 ENSG00000280299 NOL11 SLC16A6 ARSG CDC42EP4 KCTD2 GRB2 ENSG00000265342 CASKIN2 ERLN RECQL5 SAP30BP UNC13D SPHK1 CYGB LOC105274304 MFSD11 SEPTIN9 SYNGR2 SOCS3
SOCS3-DT CYTH1 ENSG00000185168 AC139149.1 P4HB DUS1L SLC16A3 ZNF750 AP005271.1 MIR7153 ESCO1 AC011731.1 SS18 MOCOS COSMOC EPG5 KATNAL2 ENSG00000286583 MALT1 MALT1-AS1 PHLPP1 KDSR KDSR-DT AC018529.1 AC114341.2
SPMAP2 MIDN ENSG00000288704 AC012615.5 ABHD17A LMNB2 ZNF555 TLE2 DAPK3 ZBTB7A ICAM1 ZNF833P ENSG00000278897 ZNF799 ENSG00000268744 TNPO2 PALM3 OR7C1 OR7A5 WIZ ENSG00000269516 CYP4F3 HSH2D GTPBP3 GDF15
HOMER3 ENSG00000269019 SLC25A42 GATAD2A ATP13A1 LINC00662 LINC02987 ENSG00000290058 ENSG00000277013 ENSG00000289539 HPN FXYD3 FXYD5 LSR KMT2B ZNF566 ZNF566-AS1 SPINT2 TSLIG3C ACTN4 HNRNPL FBXO27 ACP7 ZFP36 ACTMAP
CYP2T1P PHLDB3 ZNF234 ENSG00000289428 GEMIN7 TRAPPC6A BLOC1S3 KLC3 OPA3 MIR330 DMPK LOC93429 SAE1 BBC3 ENSG00000278999 LIN7B RPS11 BCL2L12 IRF3 ZNF841 ZNF579 ZNF460 ZNF460-AS1 AC144450.1 ENSG00000289136
ID2-AS1 ENSG00000242136 AC092687.2 PDIA6 LRATD1 TP53I3 NCOA1 ASXL2 SNX17 MRPL33 RNA5SP89 MEMO1 BIRC6 EIF2AK2 ARL14EPP1 RNU6-951P MAP4K3 MAP4K3-DT THADA SIX2 PRKCE MCFD2 XPO1 OTX1 UGP2
ENSG00000289943 ENSG00000288986 LOC105369167 LINC01873 TEX261 ENSG00000258881 AC073263.2 CD8A KRCC1 EIF2AK3 RPIA ENSG00000287362 CNNM4 FAM178B COX5B IL1R1-AS1 POLR1B STEAP3 RNU4ATAC ENSG00000265451 SFT2D3 DARS1 DARS1-AS1 SPOPL ENSG00000228043
ARHGAP15 LYPD6B MMADHC MMADHC-DT RND3 NR4A2 PKP4-AS1 MIR6888 RBMS1 MIR4785 COBLL1 NOSTRIN SP3 ENSG00000289296 PDE11A CERKL NCKAP1 ENSG00000237877 ZC3H15 ENSG00000225979 CFLAR ENSG00000231653 CCNYL1 RPL9P14 KANSL1L
AC006994.2 ABCA12 RNA5SP120 CNPPD1 ENSG00000290093 RETREG2 DNAJB2 AC114803.1 DNPEP INHA OBSL1 AC093083.1 MFF MFF-DT SLC19A4P KCNJ13 AGAP1 ANKMY1 AC005104.1 SRXN1 SLC52A3 AL133396.2 GPCPD1 JAG1 KAT14
DTD1 ENSG00000234832 ACSS1 ENTPD6 AHCY ACSS2 GSS MYH7B EDEM2 FER1L4 AL035420.1 AL035420.3 AL034422.1 TOP1 CCN5 SLC35H1 LOC124904917 SLC9A8 LINC01270 RIPOR3-AS1 RPL36P1 ADRM1 AL357033.3 ZNF512B IFNAR2
IFNAR2-IL10RB ENSG00000223799 IL10RB ENSG00000237945 RCAN1 CBR3 ENSG00000280109 ENSG00000227702 LINC01671 MIR6070 ITGB2 ZNF74 ENSG00000215493 CRKL LINC01637 KIAA1671 RHBDD3 EWSR1 GAS2L1 RBFOX2 CSF2RB ENSG00000287236 TRIOBP ANKRD54 MIR658
PLA2G6 MAFF PDGFB NAGA Z99716.2 CYB5R3 PACSIN2 WNT7B TRNT1 ITPR1 ITPR1-DT BHLHE40 BHLHE40-AS1 IL17RE HRH1 XPC LSM3 NR2C2 FGD5-AS1 MRPS25 DPH3 OXNAD1 THRB ENSG00000228791 ENSG00000265028
OSBPL10 ZNF860 LOC124900559 GLB1 TMPPE PLCD1 LOC105377035 RPSA MYRIP ACKR2 AC099329.2 ENSG00000290317 ANO10 KIAA1143 KIF15 CCR3 SCAP DHX30 CAMP NME6 ENSG00000289043 PLXNB1 ENSG00000164053 AC134772.1 PFKFB4
MIR5193 GNAI2 MANF ENSG00000288988 PHF7 NT5DC2 SNORD19 ENSG00000252787 ENSG00000280904 STIMATE STIMATE-MUSTN1 CEP15 RN7SL482P ENSG00000291222 ROBO1 GBE1 CHMP2B NAA50 ATP6V1A AC108693.2 IGSF11 TIMMDC1 ENSG00000272662 ADPRH ENSG00000272967
GSK3B-DT SEC22A SLC41A3 SLC41A3-AS1 MIR7976 TMCC1 TMCC1-DT ENSG00000240006 ENSG00000214289 PPP2R3A PCCB ESYT3 CEP70 PXYLP1 ATP1B3 GK5 PLOD2 TM4SF4 ENSG00000289086 SERP1 SELENOT GPR87 MBNL1 MBNL1-AS1 GMPS
CCNL1 VEPH1 PPM1L ENSG00000260572 SPTSSB LOC105374191 NDUFB5 MRPL47 ENSG00000288698 TTC14 TTC14-DT ENSG00000241098 AC083801.2 ABCC5 ABCF3 EPHB3 ENSG00000197099 ENSG00000226652 ENSG00000225473 TMEM44 ENSG00000229334 LOC124909475 FYTTD1 RUBCN CTBP1
UVSSA TBC1D14 GRPEL1 AC104825.1 RNA5SP152 CPEB2-DT PI4K2B KLF3 ENSG00000231160 N4BP2 NIPAL1 CNGA1 TEC USP46 POLR2B NOA1 G3BP2 RNU6-145P CCNI ENSG00000289496 COPS4 MAPK10 EIF4E AC019131.1 ADH5
LOC100507053 LAMTOR3 SGMS2 SPRY1 HSPA4L JADE1 ENSG00000248958 ELF2 ENSG00000288785 IL15 SH3D19 FHIP1A TMEM154 ARFIP1 TIGD4 FHDC1 MAP9 ENSG00000287226 PALLD AC080188.1 CBR4 ENSG00000251445 ENSG00000289508 AC019193.2 LINC02226
MIR4458HG AC091965.1 LOC100419318 DNAH5 OTULIN OTULIN-DT MYO10 LOC646012 LOC100533667 AC022447.1 ENSG00000250914 RAD1 BRIX1 DNAJC21 NUP155 C9 RPL37 CCL28 PSMC1P4 ADAMTS6 ERBIN MAST4 MAP1B ENSG00000285804 AC116337.4
SERINC5 ENSG00000288741 CKMT2 LYSMD3 ARRDC3-AS1 RHOBTB3 RIOK2 AC008883.3 MACIR ENSG00000272523 ENSG00000289260 MCC SEMA6A SRFBP1 SNCAIP-AS3 ENSG00000248752 AC011416.3 GDF9 UQCRQ ZCCHC10 ENSG00000287054 LINC01843 ENSG00000289267 SPATA24 STING1
ENSG00000254363 PFDN1 RN7SL68P RELL2 HDAC3 ARAP3 ENSG00000289478 SH3RF2 GRXCR2 LARS1 CSNK1A1 GABRP TSPAN17 ZNF879 RUFY1 MAML1 ZFP62 DUSP22 ENSG00000287265 ENSG00000219992 RPS25P7 ENSG00000260239 DSP DSP-AS1 MAK
SMIM13 EDN1 JARID2 CAP2 KIAA0319 H4C2 H2AC9P ABT1 LINC00240 ENSG00000287966 RNU7-26P LEMD2 HMGA1 ANKS1A FKBP5 SRSF3 MDGA1 PRICKLE4 BYSL MED20 ENSG00000288721 C6orf132 NFKBIE ENSG00000164393 ADGRF4
TMEM14A PRIM2 OGFRL1 LINC02542 SYNCRIP ENSG00000271793 HTR1E ENSG00000213204 CFAP206 AKIRIN2 CD24 Z95118.2 CCDC162P CD164 AL359711.2 FRK CALHM6 NCOA7-AS1 LOC124900217 CITED2 LOC100129554 ADGRG6 AIG1 ZBTB2 ENSG00000217372
EZR EZR-AS1 AL627422.2 AL031121.3 AFDN LINC01558 DNAAF5 ADAP1 ENSG00000225981 TMEM184A LFNG LINC02983 ENSG00000273084 ENSG00000235944 ENSG00000291099 CYTH3 ENSG00000244167 ITGB8 GPNMB SNX10 AC005162.2 HERPUD2 HERPUD2-AS1 STARD3NL GLI3
COA1 ENSG00000239556 DBNL ENSG00000288746 H2AZ2 H2AZ2-DT UPP1 VOPP1 POM121 AC211476.2 HIP1 ENSG00000289059 AC005008.2 CROT TP53TG1 ENSG00000276185 CLDN12 ENSG00000273299 TMBIM7P VPS50 CASD1 ENSG00000219807 DLX5 ARPC1B TSC22D4
ENSG00000289760 LRCH4 FBXO24 IMMP2L LINC03043 ZNF800 TNPO3 TPI1P2 AKR1B15 TMEM140 ATP6V0A4 RNY4 ATP6V0E2 ATP6V0E2-AS1 AGAP3 ENSG00000288985 ENSG00000253695 PINX1 INTS10 REEP4 PDLIM2 BIN3 LINC02984 ASPH MIR4470
CSPP1 COPS5 ENSG00000213003 XKR9 ENSG00000285579 ENSG00000254105 ZFAND1 RMDN1 CPNE3 PIP4P2 TRIQK CCNE2 PLEKHF2 NIPAL2 NACA4P ENSG00000253669 SYBU KCNV1 SACK1A ENSG00000253258 ATAD2 PVT1 ENSG00000289405 AGO2 ENSG00000280303
PLEC RECQL4 LRRC14 KANK1 SMARCA2 PLPP6 FREM1 SNAPC3 CCDC171 MTAP ENSG00000264545 CAAP1 ENSG00000226801 RPP25L HRCT1 ENSG00000232815 RPS20P25 SPIN1 SEMA4D CTSV TGFBR1 ENSG00000271631 ATP6V1G1 C5 CNTRL
DAB2IP SLC25A25 SLC27A4 DYNC2I2 PTPA AL353803.4 LOC124900275 NTMT1 C9orf50 ASB6 ASS1 RALGDS RNU6ATAC SNORA17B CLIC3 ENTPD2 TBL1X MID1 TRAPPC2 GPM6B AP1S2 RPS6KA3 ENSG00000238123 ENSG00000235685 AL591503.1
RBM3 AC115618.1 AC115618.2 ENSG00000279528 PIM2 ENSG00000227486 TAF1 PHKA1 MIR4328 POF1B DIAPH2 MORC4 NKAP ENSG00000282933 RNU6-616P VGLL1 FGF13 FGF13-AS1 FMR1 FMR1-AS1 ENSG00000274086 ENSG00000063587 PLXNB3 TMEM187 UBL4A
IKBKG AURKAIP1 ATAD3B PHF13 KLHL21 MAD2L2 DRAXIN C1orf167 VPS13D KAZN DNAJC16 ENSG00000158747 MICOS10 MICOS10-DT ENSG00000270136 CAMK2N1 USP48 ZNF436 ID3 FUCA1 KDF1 SYTL1 CHMP1AP1 ENSG00000229388 PUM1
PTP4A2 LOC128031832 HDAC1 RPL18AP4 AGO1 LSM10 INPP5B NDUFS5 TRIT1 CAP1 CTPS1 SCMH1 SCMH1-DT AC093151.8 LOC128125817 HIVEP3 CDC20 CDC20-DT CCDC24 RNU5D-1 DYNLT4 ENSG00000290041 RNU5E-6P PIK3R3 CYP4Z2P
OSBPL9 LRP8 ENSG00000225675 USP24 MIR4422 FYB2 ENSG00000237352 LINC01359 RPL7P10 SPATA1 GNG5 EVI5 ALG14 AMPD2 RBM15 RBM15-AS1 WDR77 ATP5PB MIR4256 PPM1J ENSG00000261595 AL136376.1 TRIM45 MAN1A2 RNVU1-23
ENSG00000233396 LOC124904613 LINC00869 LOC124904411 H2AC20 H2BC21 OTUD7B CTSS AL590133.1 CERS2 C1orf56 SNX27 S100A10 AL450992.1 S100A14 CRTC2 CREB3L4 RAB13 ENSG00000285641 ADAR EFNA4 EFNA4-EFNA3 ASH1L MSTO1 ASH1L-AS1
DAP3 YY1AP1 LMNA SMG5 METTL25B ISG20L2 NTRK1 ENSG00000286151 NR1I3 AL592295.4 AL592295.5 TMCO1 UCK2 FMO9P POGK TIPRL PRRC2C CACYBP LOC105371622 ENSG00000289432 IER5 ENSG00000289589 ENSG00000228918 SWT1 TRMT1L
GS1-204I12.4 GLRX2 ZNF281 AC104461.1 DDX59 DDX59-AS1 ARL8A ENSG00000228288 AC098934.4 RABIF KLHL12 LINC01353 PIK3C2B TMCC2 SLC26A9 AL713965.1 LOC124904503 SMYD2 GPATCH2 SPATA17 AL355526.1 MTARC2 MTARC1 MIA3 ENSG00000221406
CNIH4 TMEM63A SDE2 ENSG00000289341 ITPKB LOC124904530 CCSAP IRF2BP2 RN7SL668P LNCATV AL139161.1 LGALS8 MTR FMN2 PFKFB3 ENSG00000289239 SUV39H2 ENSG00000272853 MAP3K8 ENSG00000289874 AL359546.1 PARD3 ENSG00000283000 CCNY ENSG00000271335
ZNF33A NCOA4 HMGB1P50 ENSG00000227121 IPMK SLC16A9 MRPL35P2 PPA1 DDIT4-AS1 DDIT4 WAPL FAS ACTA2 ENSG00000275693 PANK1 PANK1-AS1 HECTD2 EXOC6 NOC3L TBC1D12 AVPI1 NOLC1 CNNM2 LOC107984265 TAF5
GSTO2 MIR4482 PDCD4 ENSG00000203497 PLEKHA1 FAM53B MIR202HG MIR202 AL592071.1 PGGHG RNH1 HRAS MIR6744 TOLLIP CTSD ENSG00000230834 TRIM3 ENSG00000254554 RPS13 SVIP AC006299.1 METTL15 CSTF3 CSTF3-DT AL049629.1
MDK ATG13 HARBI1 DDB2 WARS1P1 TMEM109 CPSF7 SDHAF2 ENSG00000256591 SAXO4 LRRC10B MIR4488 RTN3 DNAJC4 SLC22A11 SF1 ENSG00000269038 CDC42EP2 ENSG00000279243 AP000769.6 AP000769.2 ZNRD2 ENSG00000260233 CFL1 MUS81
KLC2 LOC124902694 AP001107.3 ENSG00000289560 RIN1 B4GAT1 B4GAT1-DT SLC29A2 RBM4 ANKRD13D ENSG00000239559 NDUFS8 GLTC1 TCIRG1 LINC02747 FADD DHCR7 NADSYN1 KRTAP5-10 AP000867.5 COA4 PGM2L1 AP001085.1 MIR548AL MIR326
AP002815.1 DGAT2 DGAT2-DT CAPN5 ALG8 KCTD21-AS1 LOC101929174 FUT4 YAP1 CUL5 AP003307.1 ENSG00000289465 PPP2R1B FXYD6-AS1 SCN4B ATP5MG AP001267.1 ENSG00000285827 KMT2A DPAGT1 ENSG00000289124 C2CD2L ARHGEF12 SPA17 SIAE
ENSG00000255966 LOC374443 DUSP16 APOLD1 KRAS SINHCAF FLJ13224 DENND5B FGD4 GXYLT1 TWF1 PLEKHA8P1 ANO6 ENSG00000280054 RAPGEF3 TUBA1C ENSG00000258101 PRPF40B CSRNP2 BIN2 NR4A1 ENSG00000251151 CBX5 HNRNPA1 ENSG00000289154
CS ENSG00000257303 NAB2 ARHGEF25 CYP27B1 PPM1H SAXO6 RAP1B ENSG00000289173 NUP107 LOC100507250 BEST3 ZFC3H1 THAP2 SYT1 AC027288.1 TMCC3 AC007656.4 ENSG00000258072 FAM222A ARPC3 OAS3 ENSG00000257683 LOC105370024 BICDL1
RNU4-1 CFAP251 VPS33A ENSG00000256861 HCAR2 ENSG00000256044 ENSG00000280381 ENSG00000279993 LATS2 MIPEP PCOTH GTF3A SLC7A1 AL354674.1 ENSG00000225039 UBE2L5 STARD13 MRPS31 RGCC CCDC122 LACC1 TSC22D1 SPRYD7 ENSG00000273541 COL4A2-AS1
NAXD-AS1 CCNB1IP1 LRP10 SLC7A8 HOMEZ TM9SF1 ENSG00000288820 HECTD1 HEATR5A HEATR5A-DT SPTSSA TRAPPC6B FERMT2 AL352979.4 MAPK1IP1L LGALS3 AP5M1 EXOC5 LOC105370532 ZBTB25 ZBTB1 FNTB AL121820.2 RNU6-921P ZFP36L1
ACTN1-DT EXD2 LOC124903342 RIOX1 JDP2 ENSG00000259319 ENSG00000258566 ANGEL1 IRF2BPL AC007686.3 EFCAB11 CALM1 ENSG00000287663 SYNE3 GLRX5 SNHG10 BDKRB2 PAPOLA ENSG00000260806 CCNK SETD3 WARS1 WDR25 AL118558.3 ENSG00000289482
CINP TECPR2 EIF5 ENSG00000291313 KIF26A ENSG00000258748 AL928654.2 NIPA2 UBE3A SPRED1 THBS1 EIF2AK4 RHOV ENSG00000274798 ENSG00000251161 TMEM87A GANC ENSG00000262560 AC009996.1 DUOXA1 DTWD1 FAM227B SPPL2A AP4E1 ENSG00000273674
MAPK6 GNB5 ENSG00000259577 ENSG00000259459 ZNF609 TIPIN LINC02205 ENSG00000235420 ENSG00000260173 SIN3A HMG20A PEAK1 AC104758.2 HYKK ADAMTS7 MORF4L1 RNU6-380P STARD5 LOC105370921 SH3GL3 ZNF592 ISG20 FANCI AC133637.2 ENSG00000241362
WDR93 PEX11A GDPGP1 CIB1 ENSG00000284626 NGRN ENSG00000275674 HDDC3 HAGHL CCDC78 CRAMP1 IFT140 JPT2 HAGH FAHD1 RPS2 ENSG00000255198 ENSG00000255513 SNORA78 PAQR4 AC108134.2 HMOX2 NMRAL1 ROGDI SEC14L5
ENSG00000280153 SOCS1 LINC02186 PDXDC1 RRN3 ENSG00000260735 ITPRIPL2 ENSG00000261427 KNOP1 ACSM3 PLK1 PRRT2 ENSG00000238045 ENSG00000280893 CORO1A SEPHS2 PYCARD PYCARD-AS1 AC007342.1 NOL3 RIPOR1 SLC7A6 MARVELD3 AC009097.2 PSMD7-DT
MON1B SLC38A8 CRISPLD2 GINS2 ZC3H18 ENSG00000289151 SNAI3 ANKRD11 RPH3AL ENSG00000262294 ARRB2 SMIM48 GABARAP ENSG00000262302 CLDN7 EIF5A CD68 USP43 AC118755.2 SCO1 ADPRM COX10 COX10-DT TEKT3 ALDH3A2
AC115989.1 SPECC1 WSB1 MIR4522 Vault TLCD1 FLOT2 AC024267.6 RHBDL3 RFFL ZNHIT3 PIGW MYO19 STARD3 GRB7 CASC3 KRTAP3-1 KRTAP1-5 ODAD4 ETV4 DUSP3 TMUB2 ASB16-AS1 NMT1 MIR6784
MAP3K14 ENSG00000263293 AC040934.1 PNPO ENSG00000234494 AC018521.4 LINC03057 ATP5MC1 ENSG00000248278 SNF8 ENSG00000289021 NXPH3 NME1-NME2 NME1 AKAP1 AKAP1-DT VEZF1 MTMR4 ENSG00000289147 SMG8 MARCHF10-DT PSMC5 FTSJ3 TEX2 ENSG00000265982
AMZ2P1 C17orf58 PRKAR1A LINC00469 GPRC5C AC022211.3 ITGB4 ACOX1 TEN1 TEN1-CDK3 PRPSAP1 MGAT5B TNRC6C CHMP6 BAIAP2 CEP131 ENSG00000263154 BAHCC1 CSNK1D ENSG00000287737 METRNL PPP4R1 AFG3L2 LAMA3 TTC39C
TTC39C-AS1 KCTD1 CDH2 RN7SKP44 ZSCAN30 ZNF271P AC011815.1 ELP2 SLC39A6 ENSG00000288917 SETBP1 ENSG00000279629 ACAA2 SCARNA17 ENSG00000252139 ENSG00000267322 SKA1 TXNL1 NEDD4L RELCH PIGN BCL2 TSHZ1 ATP8B3 TJP3
UHRF1 LONP1 PNPLA6 AC022146.2 ICAM3 CDKN2D DNM2 RAB3D ENSG00000286098 ZNF443 ENSG00000268870 RAD23A AC092069.1 IER2 DCAF15 PODNL1 ADGRE5 DDX39A ENSG00000225067 ENSG00000267135 POLRMTP2 TPM4 AC008764.5 MYO9B MRPL34
B3GNT3 KCNN1 PDE4C RN7SL513P MIR3189 ISYNA1 KXD1 UBA52 ENSG00000269107 ENSG00000283201 AC092329.4 VSTM2B-DT ZNF507 KCTD15 LSM14A ZNF302 SCGB2B2 ENSG00000279329 DMKN UPK1A ZFP14 PLEKHG2 DYRK1B PSMC4 SERTAD1
